# tracheobronchial chondrocyte, trachea

Organism: Homo sapiens
Source: Human Reference Atlas ASCT+B tables
Organ: trachea

Gene markers (4):
- COL1A2 (collagen type I alpha 2 chain)
- COL2A1 (collagen type II alpha 1 chain)
- DCN (decorin)
- MFAP4 (microfibril associated protein 4)

Protein markers (2):
COL2A1, SOX9

Located in: carina of trachea; trachea cartilage
